# positive regulation of calcium-mediated signaling (GO:0050850)

Organism: Homo sapiens
Source: miEAA, GO Annotations indirect mature

microRNAs (202):
hsa-let-7a-5p hsa-let-7b-5p hsa-let-7c-5p hsa-let-7d-5p hsa-let-7e-5p hsa-let-7f-5p hsa-let-7g-5p hsa-let-7i-5p hsa-miR-1-3p hsa-miR-1224-3p hsa-miR-1237-5p hsa-miR-1247-3p hsa-miR-1249-3p hsa-miR-1249-5p hsa-miR-1266-3p hsa-miR-1273h-5p hsa-miR-128-1-5p hsa-miR-128-2-5p hsa-miR-1288-5p hsa-miR-129-5p hsa-miR-1294 hsa-miR-1298-3p hsa-miR-1303 hsa-miR-148b-3p hsa-miR-149-3p
hsa-miR-155-5p hsa-miR-181a-5p hsa-miR-181b-2-3p hsa-miR-181b-3p hsa-miR-183-5p hsa-miR-1908-5p hsa-miR-193b-5p hsa-miR-195-5p hsa-miR-197-3p hsa-miR-202-3p hsa-miR-215-3p hsa-miR-219a-5p hsa-miR-221-3p hsa-miR-221-5p hsa-miR-222-3p hsa-miR-223-3p hsa-miR-2277-5p hsa-miR-24-3p hsa-miR-26b-5p hsa-miR-297 hsa-miR-3074-5p hsa-miR-30b-3p hsa-miR-30c-1-3p hsa-miR-30c-2-3p hsa-miR-31-3p
hsa-miR-3120-5p hsa-miR-3126-3p hsa-miR-3126-5p hsa-miR-3149 hsa-miR-3155a hsa-miR-3155b hsa-miR-3176 hsa-miR-3179 hsa-miR-3180 hsa-miR-3180-3p hsa-miR-3190-5p hsa-miR-3194-5p hsa-miR-3196 hsa-miR-3202 hsa-miR-324-5p hsa-miR-335-5p hsa-miR-342-3p hsa-miR-342-5p hsa-miR-34a-5p hsa-miR-34c-5p hsa-miR-3614-5p hsa-miR-3616-3p hsa-miR-3663-5p hsa-miR-367-5p hsa-miR-3674
hsa-miR-3689a-3p hsa-miR-3689b-3p hsa-miR-3689c hsa-miR-377-5p hsa-miR-378a-5p hsa-miR-381-3p hsa-miR-383-3p hsa-miR-383-5p hsa-miR-3922-3p hsa-miR-411-5p hsa-miR-425-3p hsa-miR-4284 hsa-miR-4307 hsa-miR-431-5p hsa-miR-4326 hsa-miR-4420 hsa-miR-4436b-3p hsa-miR-4452 hsa-miR-4458 hsa-miR-4464 hsa-miR-4467 hsa-miR-4476 hsa-miR-4488 hsa-miR-449a hsa-miR-449b-5p
hsa-miR-4500 hsa-miR-4537 hsa-miR-4632-5p hsa-miR-4651 hsa-miR-4652-3p hsa-miR-4664-5p hsa-miR-4676-5p hsa-miR-4680-3p hsa-miR-4697-5p hsa-miR-4703-3p hsa-miR-4710 hsa-miR-4716-3p hsa-miR-4716-5p hsa-miR-4717-3p hsa-miR-4723-5p hsa-miR-4728-5p hsa-miR-4743-3p hsa-miR-4746-3p hsa-miR-4768-5p hsa-miR-4777-3p hsa-miR-4778-5p hsa-miR-4781-3p hsa-miR-4793-5p hsa-miR-4794 hsa-miR-4802-3p
hsa-miR-483-5p hsa-miR-484 hsa-miR-504-5p hsa-miR-5090 hsa-miR-542-3p hsa-miR-5587-5p hsa-miR-5589-3p hsa-miR-567 hsa-miR-5683 hsa-miR-5693 hsa-miR-5698 hsa-miR-575 hsa-miR-6074 hsa-miR-608 hsa-miR-6086 hsa-miR-6131 hsa-miR-645 hsa-miR-6499-3p hsa-miR-661 hsa-miR-663a hsa-miR-664a-5p hsa-miR-6717-5p hsa-miR-6726-3p hsa-miR-6732-3p hsa-miR-6735-3p
hsa-miR-6735-5p hsa-miR-6737-5p hsa-miR-6746-5p hsa-miR-6747-5p hsa-miR-675-3p hsa-miR-6771-5p hsa-miR-6773-3p hsa-miR-6775-5p hsa-miR-6779-5p hsa-miR-6780a-5p hsa-miR-6781-5p hsa-miR-6784-5p hsa-miR-6785-5p hsa-miR-6787-5p hsa-miR-6788-5p hsa-miR-6794-5p hsa-miR-6797-5p hsa-miR-6799-5p hsa-miR-6801-5p hsa-miR-6805-5p hsa-miR-6809-3p hsa-miR-6812-5p hsa-miR-6816-5p hsa-miR-6819-5p hsa-miR-6825-5p
hsa-miR-6832-5p hsa-miR-6833-3p hsa-miR-6843-3p hsa-miR-6848-3p hsa-miR-6852-5p hsa-miR-6858-3p hsa-miR-6870-5p hsa-miR-6875-3p hsa-miR-6875-5p hsa-miR-6876-5p hsa-miR-6879-5p hsa-miR-6883-5p hsa-miR-6888-3p hsa-miR-6890-5p hsa-miR-7106-5p hsa-miR-7111-5p hsa-miR-7152-5p hsa-miR-744-5p hsa-miR-7843-5p hsa-miR-7977 hsa-miR-8053 hsa-miR-8065 hsa-miR-8068 hsa-miR-8073 hsa-miR-874-5p
hsa-miR-887-5p hsa-miR-98-5p
